sodium-dependent organic cation transport
Gallus gallus, Gene Ontology annotations

The directed, sodium-dependent, movement of organic cations into, out of or within a cell, or between cells, by means of some agent such as a transporter or pore.

Identifier: GO:0070715
Parent terms: is a transmembrane transport
Aspect: biological process
Evidence codes: IEA electronic annotation

Genes annotated directly (1):
- SLC22A5 (solute carrier family 22 member 5): involved in, IEA
